Organism: Homo sapiens
Source: miEAA, miRPathDB GO Biological process mature

microRNAs (2):
hsa-miR-148b-3p, hsa-miR-4691-5p

microRNA set: negative regulation of mast cell activation
